Phenotype: decreased hematocrit
Species: Rattus norvegicus
Database: Rat Genome Database, Mammalian Phenotype annotations
Description: less than the average percentage of a volume of a blood sample occupied by red blood cells
Identifier: MP:0000208
Synonyms: decreased haematocrit; reduced haematocrit; reduced hematocrit
Parent terms: is a abnormal hematocrit

Genes whose perturbation gives this phenotype (4):
- Anks6 (ankyrin repeat and sterile alpha motif domain containing 6): PMID:7933831
- F8 (coagulation factor VIII): PMID:20626616
- Fh (fumarate hydratase): PMID:27556703
- Lrrk2 (leucine-rich repeat kinase 2): PMID:23799078
